Lbetat2 cells, Pituitary
Mus musculus, singleCellBase

Papers: Regulatory Architecture of the LbetaT2 Gonadotrope Cell Underlying the Response to Gonadotropin-Releasing Hormone
Tissue: Pituitary

Markers, PMID 29487567 (3):
Cga Gnrhr Lhb
